Organism: Homo sapiens
Source: Enrichr library Rare Diseases GeneRIF ARCHS4 Predictions
Set type: genes associated with a disease
Resource: https://www.ncbi.nlm.nih.gov/gene/about-generif

Genes (200):
ABCC1, ACTN1, ACTN4, ACTR3, ADAM15, ADAM9, ADGRF4, AHNAK2, AJUBA, ALS2CL, AMPD3, ANXA8, ANXA8L1, AREG, ATP13A3, BNC1, C22orf23, CALML3, CAPN1, CAPN2, CAPNS2, CAST, CD109, CD40, CD44,
CD9, CDH3, CERS3, CLCA2, CLCF1, CLDN1, CLIC4, CNOT12, COL17A1, COL7A1, CPA4, CTNNA1, CTSZ, CYFIP1, CYP27B1, DCBLD1, DSC2, DSC3, DSE, DSG3, DSP, DUSP5, DUSP7, EHD1, EHD4,
EIF4G1, ENTPD7, EPHA2, ETF1, EXT2, F3, FAT2, FERMT1, FGFBP1, FLII, FLNB, FOSL2, FURIN, FZD6, GJB2, GJB3, GJB4, GJB5, GM2A, GPR87, GRN, HAS3, ICAM1, IER3, IFFO2,
IGFL3, IL1RN, IL20RB, IL27, IRF6, ISY1-RAB43, ITGA2, ITGA3, ITGA6, ITGB4, ITGB6, ITPKC, ITPR3, JUP, KCTD11, KLF5, KLK5, KRT14, KRT16, KRT17, KRT5, KRT6A, KRT6B, KRT75, LAD1,
LAMA3, LAMB3, LAMC2, LAMP1, LRRC59, MAPKAPK2, MGAT1, MICALL1, MMP10, MMP14, MMP19, MOGS, MSC, MYH9, MYO1B, MYO1E, MYOF, NAA50, NDST1, NECTIN1, NECTIN2, NFKB1, NFKB2, NIBAN2, NINJ1,
NIPAL4, OSMR, PALM2AKAP2, PDCD1LG2, PDIA3, PERP, PFKFB3, PI4K2A, PI4K2B, PKM, PKP1, PKP3, PLAUR, PLCB3, PNLIPRP3, PPARD, PTHLH, PTPN1, PTPRK, PXN, RAB35, RAB7B, RARG, RELB, RNF145,
RNF19B, S100A11, S100A14, SACK1G, SACK1H, SBNO2, SDC1, SDC4, SEC61A1, SEMA3F, SERINC2, SERPINB13, SERPINB5, SERPINB8, SFN, SHC1, SLAMF7, SLC20A1, SLC38A2, SLC7A1, SNX33, SPHK1, SPSB1, SQOR, SRC,
SRXN1, STK24, TACSTD2, TBC1D2, TICAM1, TINAGL1, TJP2, TMBIM1, TMEM63B, TNFRSF10B, TNFSF9, TNIP1, TNS4, TP63, TPM4, TRAF1, TRIM25, TRIM29, TRIP10, TUBB6, UBE2Z, VCP, WDR1, ZC3H12A, ZDHHC5

Gene list: Actinic cheilitis
